Organism: Bos taurus
Source: Gene Ontology annotations
Aspect: biological process
Evidence codes: IBA biological aspect of ancestor; IEA electronic annotation

Genes annotated directly (1):
- GPR61 (G protein-coupled receptor 61): involved in, IBA; IEA

GO term: ligand-independent adenylate cyclase-activating G protein-coupled receptor signaling pathway
A G protein-coupled receptor signaling pathway in which the receptor constitutively activates adenylate cyclase, without binding to an agonist.
Identifier: GO:0038035
Parent terms: is a adenylate cyclase-activating G protein-coupled receptor signaling pathway; is a signal transduction in absence of ligand
